# alcoholic cardiomyopathy

Organism: Caenorhabditis elegans
Source: Alliance of Genome Resources disease annotations
Evidence codes: IEA electronic annotation

Disease of CARDIAC MUSCLE resulting from chronic excessive alcohol consumption. Myocardial damage can be caused by: (1) a toxic effect of alcohol; (2) malnutrition in alcoholics such as THIAMINE DEFICIENCY; or (3) toxic effect of additives in alcoholic beverages such as COBALT. This disease is usually manifested by DYSPNEA and palpitations with CARDIOMEGALY and congestive heart failure (HEART FAILURE).

Associated genes (25):
- ant-1.1 (ADP/ATP translocase): marker via orthology, IEA based on Slc25a4 (Rno)
- ant-1.2 (ADP/ATP translocase): marker via orthology, IEA based on Slc25a4 (Rno)
- ant-1.3 (ADP/ATP translocase): marker via orthology, IEA based on Slc25a4 (Rno)
- ant-1.4 (ADP/ATP translocase): marker via orthology, IEA based on Slc25a4 (Rno)
- nhr-116 (Nuclear receptor): marker via orthology, IEA based on Rxra (Rno)
- nhr-129 (Nuclear Hormone Receptor family): marker via orthology, IEA based on Rxra (Rno)
- nhr-136 (Nuclear hormone receptor family member nhr-136;Nuclear receptor domain-containing protein): marker via orthology, IEA based on Rxra (Rno)
- nhr-141 (Nuclear Hormone Receptor family): marker via orthology, IEA based on Rxra (Rno)
- nhr-147 (Nuclear Hormone Receptor family): marker via orthology, IEA based on Rxra (Rno)
- nhr-148 (Nuclear Hormone Receptor family): marker via orthology, IEA based on Rxra (Rno)
- nhr-149 (NR LBD domain-containing protein;Nuclear Hormone Receptor family): marker via orthology, IEA based on Rxra (Rno)
- nhr-152 (Nuclear Hormone Receptor family): marker via orthology, IEA based on Rxra (Rno)
- nhr-154 (Nuclear hormone receptor family member nhr-154): marker via orthology, IEA based on Rxra (Rno)
- nhr-168 (Nuclear Hormone Receptor family): marker via orthology, IEA based on Rxra (Rno)
- nhr-173 (Nuclear receptor): marker via orthology, IEA based on Rxra (Rno)
- nhr-206 (Nuclear receptor): marker via orthology, IEA based on Rxra (Rno)
- nhr-207 (Nuclear receptor): marker via orthology, IEA based on Rxra (Rno)
- nhr-208 (Nuclear Hormone Receptor family): marker via orthology, IEA based on Rxra (Rno)
- nhr-209 (Nuclear hormone receptor family member nhr-209): marker via orthology, IEA based on Rxra (Rno)
- nhr-221 (Nuclear Hormone Receptor family): marker via orthology, IEA based on Rxra (Rno)
- nhr-36 (Nuclear hormone receptor E75): marker via orthology, IEA based on Rxra (Rno)
- nhr-60 (Nuclear hormone receptor family member nhr-60): marker via orthology, IEA based on Rxra (Rno)
- nhr-93 (Nuclear Hormone Receptor family): marker via orthology, IEA based on Rxra (Rno)
- sex-1 (Steroid hormone receptor family member cnr14): marker via orthology, IEA based on Pparg (Rno)
- sma-2 (Dwarfin sma-2;MH2 domain-containing protein): marker via orthology, IEA based on Smad3 (Rno)

Identifier: DOID:12935
Synonyms: alcohol-induced heart muscle disease; dilated cardiomyopathy secondary to alcohol
Parent terms: is a extrinsic cardiomyopathy; is a Alcohol-Related Disorders
